# Bone_Marrow-erythrocyte

Organism: Homo sapiens
Source: Harmonizome dataset Tabula Sapiens Gene-Cell Associations
Set type: cell type
Association: gene-cell type associations by differential expression of gene across cell types
Measurement: gene expression by RNA-seq

erythrocyte from bone marrow associated with CL_0000232 (Tabula Sapiens)

Genes (100):
SLC4A1, TMCC2, RHD, SPTA1, SLFN14, HEMGN, TRIM58, TSPO2, YPEL4, RHAG, RHCE, ANK1, TRIM10, CR1L, GYPE, XPO7, TMPRSS9, HMBS, GYPB, FECH, RFESD, ANKLE1, SLC25A37, TAL1, OR10Z1,
PHOSPHO1, ABCB6, MFSD2B, TRAK2, HBZ, OR52A5, RANBP10, KEL, EPB42, TMEM86B, BPGM, AHSP, FLCN, ERMAP, NATD1, HBQ1, RUNDC3A, CA1, SNCA, TBCEL, ALAS2, KLF1, E2F2, FHDC1, EPB41,
HECTD4, ACSL6, SPTB, IFIT1B, SLC22A16, OSBP2, SOX6, XK, DCAF12, YOD1, MOB1B, TFRC, FAXDC2, SPECC1, HBA2, TAB3, HBA1, UBE2O, TSPAN5, NFE2, CPOX, MBNL3, ABCB10, PKD1L3, TANGO2,
SEC14L4, RBM38, EIF1AY, TFR2, KLHDC8A, SLC14A1, RSAD2, GMPR, ATG14, SLC25A39, SLC2A1, ART4, RAPGEF2, FAM117A, GATA1, PLD6, STRADB, ZNF23, CA2, MIMS2, MKRN1, BLVRB, CPEB4, CMPK2, ACHE
